Set: PMC3145766-pone.0022856.s007.xlsx-Down-reg-overrep-bp-BINGO-Unnamed 163
Species: Homo sapiens
Database: Enrichr library Rummagene signatures
Study: PMC3145766
Set type: gene sets mined from supplementary tables of open-access papers
Resource: https://rummagene.com/

Labelled down (10):
- SGK1 (serum/glucocorticoid regulated kinase 1)
- LGI1 (leucine rich glioma inactivated 1)
- MRPL50 (mitochondrial ribosomal protein L50)
- ADNP2 (ADNP homeobox 2)
- TRABD (TraB domain containing)
- CTNNAL1 (catenin alpha like 1)
- WDR70 (WD repeat domain 70)
- NPPB (natriuretic peptide B)
- CCDC14 (coiled-coil domain containing 14)
- TMEM109 (transmembrane protein 109)
